protein histidyl modification to diphthamide
Candida tropicalis MYA-3404, Gene Ontology annotations

The modification of peptidyl-histidine to 2'-(3-carboxamido-3-(trimethylammonio)propyl)-L-histidine, known as diphthamide, found in translation elongation factor EF-2. The process occurs in eukaryotes and archaea but not eubacteria.

Identifier: GO:0017183
Synonyms: peptidyl-diphthamide anabolism from peptidyl-histidine; peptidyl-diphthamide biosynthetic process from peptidyl-histidine; peptidyl-diphthamide formation from peptidyl-histidine; peptidyl-diphthamide synthesis from peptidyl-histidine
Parent terms: is a protein modification process
Aspect: biological process
Evidence codes: IEA electronic annotation

Genes annotated directly: acts upstream of or within, IEA (4):
- CTRG_00107 (uncharacterized protein)
- CTRG_05527 (diphthine methyl ester synthase)
- CTRG_05542 (diphthine methyl ester synthase)
- CTRG_01524 (2-(3-amino-3-carboxypropyl)histidine synthase)
